STK39 (serine/threonine kinase 39)
Homo sapiens, KEA3, BioGRID 2021 library

Content: binding partners from BioGRID

Interacting proteins (46):
GSN, PRKCB, MAPK14, OTOF, NUBP1, RHOA, MAPK7, LAMP2, TOMM22, TSC22D2, MBP, HIF1A, CDC25B, SPP1, API5, MCM2, RAC1, SH2D3C, PSG1, SLC12A2, PCNA, ARX, HSCB, RELL2, NOL3,
RAF1, ST8SIA4, RELT, TSLIG2, PRKAR1A, PTGIR, EHD1, HSPH1, XPNPEP1, FKBP9, WNK4, KLRG2, PLEKHA4, RELL1, LMTK1, STK39, RPS6KA2, SH3BGRL, ATL2, TSC22D4, BRD1
